Organism: Xenopus laevis
Source: Alliance of Genome Resources disease annotations
Evidence codes: IEA electronic annotation

Associated genes (2):
- ryr3.L (ryanodine receptor 3 L homeolog): implicated via orthology, IEA based on RYR3 (Hsa)
- ryr3.S (ryanodine receptor 3 S homeolog): implicated via orthology, IEA based on RYR3 (Hsa)

Disease: congenital myopathy 20
A congenital myopathy that has material basis in homozygous or compound heterozygous mutation in the RYR3 gene on chromosome 15q13 and that shows wide phenotypic variability. Some patients present in early childhood with proximal muscle weakness affecting the lower and upper limbs resulting in difficulties running and climbing, whereas others present soon after birth with congenital limb or distal contractures.
Identifier: DOID:0081352
Synonyms: CMYO20; CMYP20
Parent terms: is a autosomal recessive disease; is a congenital myopathy
